# PD181357

Organism: Homo sapiens
Source: Probes & Drugs

Targets (16):
- GABRA1 (gamma-aminobutyric acid type A receptor subunit alpha1): biochemical pActivity 4.85
- GABRA2 (gamma-aminobutyric acid type A receptor subunit alpha2): biochemical pActivity 4.85
- GABRA3 (gamma-aminobutyric acid type A receptor subunit alpha3): biochemical pActivity 4.85
- GABRA4 (gamma-aminobutyric acid type A receptor subunit alpha4): biochemical pActivity 4.85
- GABRA5 (gamma-aminobutyric acid type A receptor subunit alpha5): biochemical pActivity 4.85
- GABRA6 (gamma-aminobutyric acid type A receptor subunit alpha6): biochemical pActivity 4.85
- GABRB1 (gamma-aminobutyric acid type A receptor subunit beta1): biochemical pActivity 4.85
- GABRB2 (gamma-aminobutyric acid type A receptor subunit beta2): biochemical pActivity 4.85
- GABRB3 (gamma-aminobutyric acid type A receptor subunit beta3): biochemical pActivity 4.85
- GABRD (gamma-aminobutyric acid type A receptor subunit delta): biochemical pActivity 4.85
- GABRE (gamma-aminobutyric acid type A receptor subunit epsilon): biochemical pActivity 4.85
- GABRG1 (gamma-aminobutyric acid type A receptor subunit gamma1): biochemical pActivity 4.85
- GABRG2 (gamma-aminobutyric acid type A receptor subunit gamma2): biochemical pActivity 4.85
- GABRG3 (gamma-aminobutyric acid type A receptor subunit gamma3): biochemical pActivity 4.85
- GABRP (gamma-aminobutyric acid type A receptor subunit pi): biochemical pActivity 4.85
- GABRQ (gamma-aminobutyric acid type A receptor subunit theta): biochemical pActivity 4.85
